Organism: Homo sapiens
Source: Harmonizome dataset CCLE Cell Line Gene Expression Profiles
Set type: cell line
Association: gene-cell line associations by differential expression of gene across cell lines
Measurement: gene expression by microarray

High expression (526):
DPP6 TAFA4 CTCFL MAP6 DCLK1 GXYLT1 PLEKHA8P1 DLX5 PRSS50 ARID2 HRH3 ZSCAN10 DENND11 DLX6 DYNC1I1 PAQR3 LOC441601 MORC2-AS1 DDX25 INTS4P1 CIMIP1 KCNA6 SLC32A1 CEP131 TTC9B
SOX3 B4GALNT4 YAF2 CTXN1 ZCRB1 CCM2L IZUMO2 PDZRN4 CER1 RIBC2 HSPA1L CCDC181 RPAP3 ENHO PNMA8A RASGEF1B ZNF835 PSMC3IP BRSK2 NELL2 MAPK8IP1 GHRH CCNB3 SPAG11B MAGEL2
CSTF2 XKR4 CTNNA2 DBIL5P SLC25A13 MAGEA1 BORCS5 CSTPP1 PHYHIPL LHX2 GPRASP3 OR3A1 EFCAB6 CA10 FOXA2 DLX2 IFT38 TTBK1 C11orf58 CACNG3 DPYSL5 COG6 ZSCAN21 SCAPER PRDM13
C1orf21 TMTC4 SYT5 SLC35D3 SLC25A4 C12orf60 GALNT8 SHISA7 GAD1 IFT70B HSPH1 NOVA1 LNX1 KCNA4 PRIM1 TMEM178A TUBA3C FRY-AS1 LRRTM1 LGALS14 NECAB1 ZNF606 CCDC34 RFX4 SLC38A1
ERO1B SEC14L5 SERP2 SSX3 RNF144A ZNF285 RADIL CHD7 FAM217B ZNF48 HOXD8 ARHGEF26-AS1 DPP10 GPR83 GRM3 CHRM5 KRABD2 ATG9B SLC35F4 ELP1 MAFG-AS1 GADD45G MAGEA10 SHANK1 HOXD11
FRRS1L CCDC87 RND2 ZIM2 KIF5C LOC728392 CHIC2 GPC2 GDI1 ZBTB8B DLX1 HOXD-AS2 SBK1 TMEM31 PUS7L SLC25A5-AS1 PNMA8B DHRS13 CEP41 NAA16 PDZD4 MAGEC1 PRR18 C2CD2L ACTL6B
RMC1 ANAPC7 UBXN2B ADD2 HMX2 SPA17 TEKT3 CDHR3 ZBED8L NHEG1 C5orf34 ZIK1 CHL1-AS2 OR2L13 PRAMEF12 PPHLN1 TIGD3 DPF1 ELAVL2 KIT CEP162 SORCS3 CAMSAP1 ZBTB35 ZNF232
DPH7 RAI2 ABHD13 SYT6 NALF1 ELSPBP1 TMEM132E PNMA3 LOC100506274 FRS3 PACC1 DEDD2 MTUS2 CASKIN1 CRISP2 AMBN C9orf72 KIF5A RIC8B NICOL1 KLHL13 BUB3 MAP6D1 CNTN4 CCDC184
RNASEH1 TPTE SAP130 FGF14 ZCCHC12 CCKBR CADPS CCDC177 NEFH MAGEE2 SEPTIN3 FAM234B PHOSPHO2 GCH1 AUTS2 ZIC3 KCNA1 ADCY8 VIP FAM184A CERK ATP8A2 DNALI1 KCNK10 DOK6
SCAF11 EPB41L4B GCK EXOC3-AS1 LINC01816 SYT9 DDX53 AP3M2 BHLHE22 RGS22 NLRP5 INO80E CPT1C STAG3 FXYD7 PRSS21 CHL1 IFT70A LIG4 NUDT15 PCCA TEKT2 INSM1 AKAIN1 SYN1
SAP25 CACNA1B LRWD1 NUDT16L1 ZNF71 NABP2 LRRC10B BEX5 CFAP91 LOC100507468 RNF212 WNK3 CALCB ZSCAN18 GPN3 ZMAT4 TRAF3IP2-AS1 SEZ6L TRIM44 JADE3 LOH12CR2 DIRAS2 CCDC171 TTC29 FAM161A
HOXD3 RPN2 POPDC1-AS1 FIP1L1 LOC100128993 COPG2 RUNDC3B HINT3 DCHS1 ENPP6 CYP19A1 PTPRO DHX36 SLC30A10 UBN1 TBC1D19 TSPYL4 MAGEA11 SSX5 TMSB15A CRNKL1 KNOP1 DROSHA POLB CRMP1
EXTL3 MS4A8 HCN3 FSD1L EMC10 PROSER1 LARGE2 PRSS30P CPNE4 DMRT3 CTNND2 ARHGEF7 PTPN5 TAFA1 ZNHIT3 GBA2 ZNF711 SRSF7 PENK MORC2 POLI GPR171 HAPLN4 ZNF473 LRRC73
EBF3 ZNF302 TCAM1P HPF1 RASIP1 GNAS-AS1 LOC401463 CNPY1 PRR14 PIANP FIGLA RIT2 VAMP2 RSPH4A NECAB2 TCEAL2 GRIP1 ACVR1C CLXN PAK3 CCP110 IQCK DDC SH3GL2 CCDC39
MGC2889 ATAT1 METTL21A CDC14C PEG3-AS1 SOX1 MARCKSL1 CLP1 GPR88 TMSB15B ASB4 CELF5 PASD1 INA CCDC148 SYT14 FAM221A ZNF764 IFT56 ZDHHC13 ST8SIA5 ELAVL3 KATNIP ENOPH1 KLHL2
SLC12A5 ABCA17P HRAS CFAP210 DLK1 ZMYND19 LCMT1 POLR3F TMEM132C FGF12 NR2E1 SLC13A5 RNF32-DT LRRC49 GPRIN1 TUBGCP3 MTURN KCNC1 MYPOP EPB41L5 PREX2 SRSF12 IL17D CIB2 ZFP41
CENPS CFAP61 TEX14 SLCO5A1 PTPRT DLL3 RMI1 SCML2 UPF3B CLIC6 PAK5 NMUR2 RIMS4 LOC730101 LOC145837 TEDC2 ACTR3B C12orf42 PXMP2 FBXL16 CPSF4 NACAD RANBP6 NSUN5P1 ZNF570
PDE11A VCF2 C3orf80 RAB3C TENT4A REEP1 LOC100506473 MAGI2 LOC100506497 GDE1 HOXD9 RYR3 GDAP1 TIGD7 SNX31 SSX1 MYH8 CCDC88A GRIA1 FUZ ENC1 LINC00261 ST8SIA3 SLC25A14 ST6GAL2
KCNIP2 NXT2 TMEM108 APOOL INSM2 POU4F2 TMEM237 CHGB NELL1 RBFOX1 ESX1 ZNF334 NCAN RAB2B DCTN3 FAM135A SLC36A4 KIF21A ANKRD7 GAD2 CENPV ARHGAP19-SLIT1 TMEM74 PMPCB QSER1
ZBED5 MED10 FIZ1 SUB1 TRH KCTD15 MAGEC2 TAF1A ERICH5 FAM241B EOMES LOC100379224 ANKS1B APC2 IFT81 LOC81691 KLHDC8A PTPRN OSCP1 MARCHF1 CEP72 PGR HES6 CENPU ZNF503-AS2
FBLL1 ZNF503 SCRIB FNDC5 LOC728613 ST18 CGRRF1 XKR6 NTRK2 CNIH2 SPMIP2 ZDHHC21 PIERCE1 C17orf100 SPAG16 IL22RA2 NUP188 KCNB1 RBM18 SLC4A8 ZNF483 RIMKLA WIF1 ARL6 STMN2
GALNT16

Low expression (493):
TAF1, ACOT6, OCEL1, TMOD3, COPE, MRPL35, NBR1, DRC5, PCDHA6, RGR, LOC100506175, OGT, DHX29, SLC30A5, LEO1, CA5A, HOXD12, GIP, MBNL1, PRDM9, SUN2, LOC255654, C4orf33, GRAP, NCOA4,
OR5K1, CST4, HLA-F-AS1, CMA1, ACSF3, TRIM56, WFDC5, SLC22A6, CLDN15, C11orf21, PRKAR2A, LHX4, COX7B, WHAMM, SAR1B, ACBD5, TRIP4, FAM181A, KLK6, GNAT1, MUC16, SNAP23, NOD1, AFF1, EFNB1,
MYL12B, COL26A1, HCST, WFDC6, MAN1B1, RELL1, CASP8, EPC1, GALK2, MBTPS1, TEX13A, POLD4, KLK12, SAXO1, PYM1, WDR37, NAT1, LAMB2P1, CFAP45, LASP1, ANKUB1, CARINH, IFNA2, GLRX, TNFRSF1A,
TMX1, TEAD3, TIMM23, OSGIN1, LIPF, MT4, OSBPL7, OR10A5, CSRNP1, GSDMD, B2M, MOB3C, CANX, ARL6IP5, TNIP1, DNAJB12, ARPP19, ABCC2, SPP2, AMBP, LOC100507403, ARHGAP23, KRT25, MIR29C, LOC157273,
WARS2, GPR132, SPZ1, HECW1, ZBTB7A, EBI3, RNASEL, GCNT4, HLA-DQB2, SYT12, BTBD16, NLRP3, TM9SF3, SEC24A, LOC100129034, GBF1, SEC23IP, NFAT5, SLK, NHLRC2, PCBP2, ELL, ORAI1, IL2RB, FUT2BP,
ERLN, PPIB, MCU, SLC17A8, IFFO2, MAP2K3, LCAT, CASP16P, ZCCHC13, DCAF6, MAP4, ERAP1, S100A1, ADGRE3, CCDC140, CLTC, COLGALT1, IGBP1, CACNG8, SP100, HMG20B, APRT, BMS1, RHBDF1, CTDSP1,
MRPL54, EEF1D, MAGT1, SLC22A9, CC2D2B, PPP1R9B, ADGRA1, SSR1, PWRN2, RREB1, GDI2, HNRNPF, MGAT1, LAPTM5, IL17RC, USH1C, DEFA6, TMED2, TKTL2, NOP10, CYLC2, ICAM5, IFI6, TESPA1, FAM151A,
TOM1L2, C1QTNF6, SSU72, GUCA1C, ZFX, IKBKE, LHX9, SLC1A5, TMED7, PLA2G12B, ABHD14B, ITPKB, LY86-AS1, LOC389332, ZNF333, HERC4, PIEZO1, TYK2, CSDC2, BCL3, MTERF2, PLB1, SPEM1, CCDC102A, LOC100129617,
NXF5, UBA52, RPS6KA4, SLCO2A1, RNF126P1, ZNF473CR, TRDV3, ATP1A1, TSPAN16, ADAM30, CCDC61, CLINT1, LY6K, APOL4, CDO1, DRAM2, IL10RB, KCNK4, SLC33A1, NMRAL2P, ASMT, KLK14, LNPEP, ABI1, STYX,
CEACAM19, SPTBN5, RGS9, ONECUT3, SLC50A1, MAT2B, CATSPER2, GJD2, INSYN1, PRM1, ADAMTSL5, RAPGEF6, LOC100507480, NYX, SPIC, PDCD6IP, FNDC9, ADK, SLC22A24, RARRES2, WNT7B, CALCA, AGPAT2, MFAP3, GAS8-AS1,
ABCA9, USP49, GSTO1, NUCKS1, H1-1, ZAP70, SPG21, PIGB, TAGLN2, CLEC2L, ERICH3, CXCR3, SNHG3, CCDC57, LINC00028, FEM1C, C17orf78, RDH8, TNNT3, PSTPIP1, CDHR2, MIR3936HG, H2BC8, USP25, NF2,
MMP17, CTBS, OR2F1, ABCD1, STYXL1, DAZAP2, DES, ZNF90, CHRNB4, POU3F3, XCR1, RACK1, LOC100506470, ARF6, LMAN2, SIK1, RPL4, ADORA2A-AS1, BLVRB, IQGAP1, SH2D1B, VGLL2, NABP1, BLK, RASSF3,
GLIPR1L1, FGF23, REEP6, ADRA1B, TDRD1, MYOG, HOMEZ, SLC6A7, ZNF524, NCK1, C20orf181, S100A12, EIF2AK4, GOLGA4, LDLR, DUOX2, SLC5A9, SQOR, GAST, NTN3, APOL2, UPF2, RHBDF2, ANKRD13C, TREX1,
CR1, FHIP2A, TMEM63A, EMC7, COL5A3, ALPK1, PGK1, NANS, ADAMTS14, CMPK1, ADAM6, ATOSA, KCNJ12, TOR1AIP1, APOBEC3C, SUN5, TBC1D10C, DNAJB13, UTY, DNAAF8, RBPJL, TMEM161A, CAPS, CYP2W1, MYF6,
SAMM50, TGFBR2, ZHX2, CIDEC, LPAL2, NLGN3, EIF2S3, CALN1, TMEM39A, CX3CL1, LOC100506457, ACP3, SCP2, SKA2, CNN2, ATG9A, TTTY14, MIDEAS, RPS24, BRINP3, MILR1, SREK1, LAIR1, ART5, P4HA1,
UCN2, RETSAT, STAT2, ACSF2, SLC25A37, RTP3, SELENOT, TRARG1, DDX41, CFB, CCDC159, SHISA5, ADPGK, KCNAB2, CCL11, SLC17A7, IER2, HFE, SLC9A9, SLAMF8, CAVIN2, PDK2, TMEM109, NUMB, PRLR,
MAN2A1, CSNK1A1, PNPO, SLC67A1-AS, LOC100128374, NPHP3, ATP6V0E1, ACSS2, ZC3H12A, EHF, CLTB, XYLT2, MTHFSD, ELOVL1, SNTB2, LDLRAP1, DLEC1, PDLIM2, BCL2L12, HK3, DHX58, TENT2, LYSMD3, ST7L, DCSTAMP,
SKIL, TRIM50, LOC286190, SLAIN2, ABCF3, IDUA, TBL1XR1, STAT3, CLCF1, CREB3L3, LIPA, SUCLG2, TENT5C, BTD, ANO2, LINC00421, WWTR1-AS1, SDSL, ATP13A4, UGT1A6, LINC00158, S1PR4, SLC13A4, EFCAB14, FOXF2,
TAP2, SHC1, IFI35, HMGA1P4, PPP2CA, TMBIM4, GM2A, PCYT1A, SMIM21, HLA-DOB, TRIP10, RPL36, MYL12A, LARP4B, TMEM248, PARP10, SLC25A16, FAM53B, HNF4A, CHRNG, INF2, TAAR5, WNT16, C3orf36, KIR3DL2,
LRRC66, MIER1, PP12613, NPTN, FOLR1, IL12RB1, TBX10, DKFZP434J0226, OLR1, DAOA, PARP14, HOXA2, HIGD2A, SCAND2P, RTL3, ATOSB, GPR17, TRIM63

Gene set: NCIH1930
disease: carcinoma; classic small cell lung cancer (lung primary) (Cell Line Ontology, CLO_0008031)
